Organism: Homo sapiens
Source: DGIdb

Targets (4):
- AR (androgen receptor): DTC
- HSPB1 (heat shock protein family B (small) member 1): DTC
- NFE2L2 (NFE2 like bZIP transcription factor 2): DTC
- PPARD (peroxisome proliferator activated receptor delta): DTC

Compound: ALPHA-TERTHIENYL
